Organism: Arabidopsis thaliana
Source: AGRIS AtRegNet

Confirmed direct targets, PMID 25533953 (1):
- CYP98A3 (cytochrome P450, family 98, subfamily A, polypeptide 3)

Transcription factor: CBF2 (AT4G25470)
